Set: Oral squamous cell carcinoma
Species: Homo sapiens
Database: Enrichr library Rare Diseases GeneRIF Gene Lists
Set type: genes associated with a disease
Resource: https://www.ncbi.nlm.nih.gov/gene/about-generif

Genes (117):
SNAI2, ENG, FASLG, CXCL12, CA9, CDH1, UCA1, CDKN2A, SQSTM1, MMP7, ESR1, PDCD1, MIR21, AURKA, ADAM10, CTNND1, FGFR1, TWIST1, FGFR3, MIR375, PDPN, CTNNB1, MMP1, STAT3, MMP2,
PTEN, TERT, CCR7, CASP8, POU5F1, FLT1, CD274, NOTCH1, MGMT, KRT13, CD44, MIR31, MTHFR, ERBB2, PTGS2, FOXM1, LCN2, SOX2, MSH2, NANOG, BCL2, MTOR, HRAS, MIR34A, CAV1,
MLH1, IGF1R, IL10, CXCR4, AKT1, ZEB1, IL6, ITGB1, MMP9, EGFR, ADAM17, CCL2, BRAF, TGFBR2, TLR2, PIK3CA, TNF, CDKN1A, TP63, DKK3, GDF15, MMP14, MIR146A, MALAT1, YAP1,
CXCL8, RELA, MAPK14, NFKB1, MIR155, KRT17, MYC, TP53, NDUFA13, ANGPT2, BMI1, LGALS1, MIR494, SPP1, SP1, ALDH1A1, EZH2, XRCC1, IL17A, VEGFC, BSG, MKI67, GSTM1, HMGA2, TLR4,
HIF1A, CCND1, CLDN1, MET, GSK3B, SNAI1, FOXP3, MDM2, SLC2A1, MIR27A, TLR9, ERCC1, TGFB1, VEGFA, NRP1, BMP2, BIRC5
